Organism: Homo sapiens
Source: HGNC gene groups

Members (3):
- BAG6 (BAG cochaperone 6)
- GET4 (guided entry of tail-anchored proteins factor 4)
- UBL4A (ubiquitin like 4A)

Gene group: BAG6 complex
The Bag6 complex is involved in tail-anchored protein targeting and various protein quality-control pathways in the cytosol as well as regulating transcription and histone methylation in the nucleus. References: PMID:29042515, PMID:23723067, PMID:24305946.
Identifier: HGNC group 1891
Parent terms: subgroup of GET4-GET5 transmembrane domain recognition complex subunits
